Migrating cancer stem cell, Lung, Colorectal Cancer
Homo sapiens, CellMarker 2.0

Papers: Isolation and phenotypic characterization of colorectal cancer stem cells with organ-specific metastatic potential. Gastroenterology 2013 (PMID 23747337)
Tissue: Lung
Condition: Colorectal Cancer

Marker genes (2):
- CDCP1 (CUB domain containing protein 1): experiment (PMID 23747337)
- MPL (MPL proto-oncogene, thrombopoietin receptor): reported as CD110; experiment (PMID 23747337)
